# macrophage migration (GO:1905517)

Organism: Homo sapiens
Source: miEAA, GO Annotations indirect mature

microRNAs (10):
- hsa-miR-744-3p
- hsa-miR-532-5p
- hsa-miR-214-5p
- hsa-miR-4680-5p
- hsa-miR-6514-3p
- hsa-miR-335-5p
- hsa-miR-4539
- hsa-miR-4633-5p
- hsa-miR-6811-3p
- hsa-miR-618
